Kinase: STK40 (serine/threonine kinase 40)
Species: Homo sapiens
Database: KEA3, prePPI library
Content: binding partners predicted by PrePPI

Interacting proteins (273):
BRAF, CHUK, PHKG2, NEK9, CAMK1, SQSTM1, PLK3, PLK1, APP, CDK9, POLA2, NEDD4L, SPEG, PIM3, PKN1, NFKB2, PRKX, STAT1, MAP2K3, KALRN, RPS6KB1, SGK1, ETV1, WNK2, AKT2,
PRKCI, MAPK14, IKBKB, MAPK6, FOSL2, CSNK1G2, NPR1, BCL3, PRKAA1, CAMKK2, IKBKE, ANKRD37, PRAG1, JAK1, SOCS3, MAST2, ERBB2, ABL2, GRB2, CCND3, PIM1, CSNK1D, IRAK2, MAPK4, TSSK6,
SOCS1, GRK4, MAK, MAP3K11, STK3, ILK, CHEK1, MAST3, ROCK2, MAP3K3, ULK1, MAP2K7, MAPK12, NEK6, FES, AURKA, GRK5, MAP3K8, ERBB3, PRKD2, BMX, MAP3K7, MAP3K20, CDK10, RPS6KB2,
MAP3K2, OXSR1, FOS, ATM, PRKCB, AKT1, ZNF397, MATK, MAP4K2, SRPK1, TESK2, STK31, SNX11, PPM1B, TNK2, CCNB1, SIK1, SIK3, MAP3K19, IGF1R, STK24, TGFBR1, JUN, MAPK8, MAP3K4,
DCLK2, TRIB3, RPS6KA4, ABTB2, JAK3, PLK5, PRKAR1B, CDKL5, MAST1, CDKN2A, PRKCD, DAPK1, PRKCQ, MAPK3, SRMS, CAMKK1, STK32B, PRKD1, LATS1, MAPKAPK3, NRK, LIMK2, MAP3K6, ZFP36, RIPK1,
FGFR2, PIK3R4, PRKCG, PAK2, RIPK3, GSK3B, PTK6, STK26, IRAK1, CAMK2G, LIMK1, ROCK1, PSKH2, EGFR, STK4, HCK, TSSK1B, STK25, CAMK2A, GNA13, CAMKV, JAK2, STK32C, STK10, PHKG1,
CAMK1D, ETV5, MARK2, PTK2B, PSKH1, PDGFRB, FYN, ATF6, KSR1, PRKAR2B, CSNK1A1, MAP3K5, MAPK13, MINK1, MAP4K1, ULK3, RPS6KA1, PRKACB, SHC1, CDK16, PRKACA, COPS6, CSNK2A3, MAP3K13, PRKCZ,
MAPK1, NFKBIB, MAP2K1, CDK5, PRKACG, CSNK1E, PAK4, MAP3K14, CDK4, NOTCH1, DYRK1B, LCK, DAPK2, MYLK, HIPK1, GNB2, PRKG1, DAPK3, ARAF, COP1, HIPK3, EPHA2, SGK3, NFKB1, RAF1,
PRKCE, DDR2, CDK11B, MAST4, CSK, DMPK, MARK3, GNAS, TSSK2, PAK1, TRAF2, EIF2AK1, PEAK1, GRK2, LYN, MKNK2, NRBP1, MAP2K2, SNRK, LATS2, MAP3K1, BRSK1, PRKCA, SYK, CSNK2A1,
GRK6, DYRK1A, TAOK1, MAP2K6, STAT3, ERN1, RPS6KA2, NUAK2, STK35, RPS6KA3, ANKS1A, ABL1, CDK5R1, CSNK2A2, CDK2, MAPKAPK5, FGR, TYK2, LRRK2, TRIB1, EIF2AK2, PPP1R12C, MAP3K10, PRKAR2A, MARK4,
PDPK1, STK33, MKNK1, CAMK2D, MAPK8IP3, ULK2, PKN3, TESK1, TAOK2, GNAI2, TRAF6, MAPKAPK2, STK11, SRC, CCND1, TRIM28, CDK6, GSK3A, PRKD3, CAMK2B, GNB1, CDK1, SRPK2
